Organism: Rattus norvegicus
Source: Alliance of Genome Resources disease annotations
Evidence codes: IEA electronic annotation

Associated genes (1):
- Tnfsf11 (TNF superfamily member 11): implicated via orthology, IEA based on TNFSF11 (Hsa), Tnfsf11 (Mmu)

Disease: autosomal recessive osteopetrosis 2
An osteopetrosis characterized by autosomal recessive inheritance that has material basis in homozygous mutation in the TNFSF11 gene on chromosome 13q14.
Identifier: DOID:0110943
Synonyms: mild autosomal recessive form of osteopetrosis; OPTB2; osteoclast-poor osteopetrosis; osteopetrosis, mild autosomal recessive form; TNFSF11-RELATED CONDITION
Parent terms: is a autosomal recessive disease; is a osteopetrosis
